Organism: Homo sapiens
Source: Enrichr library Rummagene signatures
Set type: gene sets mined from supplementary tables of open-access papers
Resource: https://rummagene.com/

Labelled down (88):
ADAMTS1, ADAMTS5, ADCY1, ARHGEF19, ARMCX4, ARTN, BMP3, CELF5, COMMD4, COX7A2, COX7A2P2, CRYAB, CSDC2, CYB561D2, DACT3, DCAF12L1, DCAF12L2, DHRS3, DIPK1C, DZIP1L, EBP, EIF2S3, EIF2S3B, ELK1, EMD,
FRY, FZD2, G0S2, GFRA2, GLI2, GPRIN3, GPX1, HS3ST6, INSC, KDM5C, KIF21B, KLHDC7A, KLHL38, LIMS2, LINGO1, LMCD1, LMTK3, LPAR4, LRRC75B, MAB21L3, MAGEH1, MAP2K6, MAPKAPK3, MOB3B, MON1A,
MTUS2, NDUFAF3, NHSL1, NME6, NSDHL, OSR1, PALM3, PARP3, PDZRN4, PIDD1, PIF1, PIK3C2B, PIK3R3, PLXNB1, PMP22, PRICKLE1, PRPS2, RAB27A, RAB9A, RASSF4, RBM15B, RSPO3, RTL8A, RTL8B, RTL8C,
SERPINB9, SHISA2, SLC27A3, SLITRK5, SMAD6, SMAD9, SOX9, STAC, TBXA2R, TLR7, TMEM119, TSPAN7, WSCD2

Set: PMC4450512-elife07186s003.xlsx-4hrPDGF-PDGF-LY Down
Study: PMC4450512
